# MP:0009643 abnormal urine homeostasis

Organism: Mus musculus
Source: Enrichr library MGI Mammalian Phenotype 2017
Set type: genes associated with a phenotype

Genes (81):
- Acad8 (acyl-Coenzyme A dehydrogenase family, member 8)
- Ace (angiotensin I converting enzyme)
- Adipoq (adiponectin, C1Q and collagen domain containing)
- Afmid (arylformamidase)
- Aga (aspartylglucosaminidase)
- Agtr2 (angiotensin II receptor, type 2)
- Aprt (adenine phosphoribosyl transferase)
- Aqp2 (aquaporin 2)
- Aqp7 (aquaporin 7)
- Atp6v0a4 (ATPase, H+ transporting, lysosomal V0 subunit A4)
- Bhmt (betaine-homocysteine methyltransferase)
- Btd (biotinidase)
- Calca (calcitonin/calcitonin-related polypeptide, alpha)
- Cd63 (CD63 antigen)
- Cebpd (CCAAT/enhancer binding protein delta)
- Cldn7 (claudin 7)
- Cltrn (collectrin, amino acid transport regulator)
- Crh (corticotropin releasing hormone)
- Ctbs (chitobiase)
- CYP4F12
- Dio1 (deiodinase, iodothyronine, type I)
- Dio2 (deiodinase, iodothyronine, type II)
- Eci1 (enoyl-Coenzyme A delta isomerase 1)
- Fah (fumarylacetoacetate hydrolase)
- Gldc (glycine decarboxylase)
- Gprc6a (G protein-coupled receptor, family C, group 6, member A)
- Grhpr (glyoxylate reductase/hydroxypyruvate reductase)
- Hadh (hydroxyacyl-Coenzyme A dehydrogenase)
- Hadha (hydroxyacyl-CoA dehydrogenase trifunctional multienzyme complex subunit alpha)
- Ppox (protoporphyrinogen oxidase)
- Hmbs (hydroxymethylbilane synthase)
- Hnf1a (HNF1 homeobox A)
- Hpd (4-hydroxyphenylpyruvic acid dioxygenase)
- Ifng (interferon gamma)
- Kcnj1 (potassium inwardly-rectifying channel, subfamily J, member 1)
- Lep (leptin)
- Lmna (lamin A)
- Lrp2 (low density lipoprotein receptor-related protein 2)
- M6pr (mannose-6-phosphate receptor, cation dependent)
- Man2b1 (mannosidase 2, alpha B1)
- Maob (monoamine oxidase B)
- Mep1b (meprin 1 beta)
- Psap (prosaposin)
- Ncoa1 (nuclear receptor coactivator 1)
- Neu1 (neuraminidase 1)
- Otc (ornithine transcarbamylase)
- Pah (phenylalanine hydroxylase)
- Pepd (peptidase D)
- Ptgs2 (prostaglandin-endoperoxide synthase 2)
- REN
- Renbp (renin binding protein)
- Rrm2b (ribonucleotide reductase M2 B (TP53 inducible))
- Scnn1b (sodium channel, nonvoltage-gated 1 beta)
- Slc12a1 (solute carrier family 12, member 1)
- Slc13a2 (solute carrier family 13 (sodium-dependent dicarboxylate transporter), member 2)
- Slc14a1 (solute carrier family 14 (urea transporter), member 1)
- Slc22a12 (solute carrier family 22 (organic anion/cation transporter), member 12)
- Slc23a1 (solute carrier family 23 (nucleobase transporters), member 1)
- Slc25a13 (solute carrier family 25 (mitochondrial carrier, adenine nucleotide translocator), member 13)
- Slc26a6 (solute carrier family 26, member 6)
- Slc34a1 (solute carrier family 34 (sodium phosphate), member 1)
- Slc4a1 (solute carrier family 4 (anion exchanger), member 1)
- Slc4a11 (solute carrier family 4, sodium bicarbonate transporter-like, member 11)
- Slc4a4 (solute carrier family 4 (anion exchanger), member 4)
- Slc4a5 (solute carrier family 4, sodium bicarbonate cotransporter, member 5)
- Slc5a2 (solute carrier family 5 (sodium/glucose cotransporter), member 2)
- Slc5a8 (solute carrier family 5 (iodide transporter), member 8)
- Slc6a19 (solute carrier family 6 (neurotransmitter transporter), member 19)
- SLCO1A2
- Slco2a1 (solute carrier organic anion transporter family, member 2a1)
- Socs2 (suppressor of cytokine signaling 2)
- Sod2 (superoxide dismutase 2, mitochondrial)
- Xdh (xanthine dehydrogenase)
- Trpv1 (transient receptor potential cation channel, subfamily V, member 1)
- Umod (uromodulin)
- Uox (urate oxidase)
- Upk2 (uroplakin 2)
- Vav3 (vav guanine nucleotide exchange factor 3)
- Vdr (vitamin D (1,25-dihydroxyvitamin D3) receptor)
- Wnk1 (WNK lysine deficient protein kinase 1)
- Wnk4 (WNK lysine deficient protein kinase 4)
